Transcription factor: PLSCR1 (phospholipid scramblase 1)
Species: Homo sapiens
Database: ChEA3, ARCHS4 co-expression library
Content: the 300 genes whose expression follows the factor's most closely across public RNA-seq samples

Co-expressed genes (300):
OAS1, IFI35, RSAD2, CCRL2, IFIT3, ISG20, IFI44, EPSTI1, TNFAIP6, OAS2, KMO, CMPK2, AQP9, CXCL8, BCL2A1, SLAMF7, PLAUR, MX1, SQOR, MX2, IFIH1, OAS3, SERPINB2, IL36G, ACOD1,
USP18, CLEC4E, IL1RN, SOD2, LAP3, ADORA2A, TFEC, PILRA, PLEK, CXCL3, DDX60L, PARP14, TNFSF10, PRELID2P1, SLC2A6, ISG15, ANXA5, IRAK2, CASP1, CCR5, BID, NINJ1, SAMD9L, DRAM1, PSTPIP2,
SNX10, CD48, GSTO1, IRF7, TNIP3, GBP1, TNFAIP8, IFI6, ADA, APOBEC3A, CCL3L3, STX11, CLEC12A, FCER1G, CD274, IFI44L, TAP1, CCR1, RNF19B, CMTM6, DHX58, IGSF6, SIGLEC9, BST2, GK,
PSMA6, HCK, SLC31A2, MS4A7, GPR84, IL6, UPP1, RNF144B, P2RX4, CCL3, IFITM3, NSMAF, CCL3L1, LGALS9, LILRB4, RP2, NMI, DDX60, LYN, SERPINB8, NAMPT, CLEC4D, CD68, LILRB2, TLR2,
IFI30, DTX3L, PARP12, IL1B, RNF13, PARP9, TYMP, AMPD3, RIPK2, S100A11, ATP6V0E1, PCNPP3, IFIT1, CD53, HLA-DRB1, SIGLEC1, CASP4, HELZ2, IDO1, TYROBP, NAMPTP1, APOL6, HLA-DRA, LIPN, TRIM22,
SRGN, ACSL1, ATP6V0B, UBE2L6, MSC, IL27, RTP4, SAMSN1, TLR4, LILRA3, GLIPR1, CD58, ARL8B, TDRD7, SLC7A7, ARPC5, IL15RA, CHMP5, KYNU, CTSS, AIF1, TNF, MAP3K8, SIGLEC14, CD86,
IRF9, CTSL, BATF2, IFNGR2, WARS1, NCF2, SOCS3, CXCL10, IRF2, TALDO1, TRAF1, ICAM1, LILRB1, MYD88, HERC6, STAT1, SFR1, CD300C, PLEKHO2, ZNFX1, HLA-DMA, PIK3AP1, CLEC7A, STAT2, AGTRAP,
XAF1, CD83, GBP3, HLA-DPA1, HLA-DQB1, IL7, GLIPR2, IFI16, CASP5, LY96, TRGV6, NRIP3, FCGRT, TREM1, ATP6V1F, TRIM25, CAPG, RPS27P16, RAB20, TLR8, CYBB, CD74, IFNGR1, C3AR1, ZC3H12A,
SDCBP, SP110, LITAF, TXN, TREML4, HLA-DPB1, LAPTM5, CXCL16, TNFAIP2, PTAFR, SERPINB9, OASL, LILRB3, LY6E, NBN, HCAR2, SFT2D1, HLA-DRB5, VAMP8, DNAJB9, GCH1, LHFPL2, RPSAP50, IFIT2, HERC5,
SLC39A8, IRAK3, ANKRD22, NUMB, TNFSF13, ATP6V1B2, GNG10, OSCAR, MGAT1, MCOLN2, ANXA4, HCAR3, OSM, CD40, FLVCR2, EMILIN2, PML, GBP2, TBXAS1, GLA, SLC15A3, LGALS3, HAVCR2, TNFRSF1B, CFP,
CD80, ADGRE1, CCL20, ZC3HAV1, CD63, CD14, SAMD9, LY86, ST8SIA4, PTGS2, IL10RA, CER1, CXCL2, SIGLEC5, HLX, THEMIS2, PSMB8, LCP2, IFI27, MFSD2A, PIK3R5, VNN1, MS4A6A, ADGRE2, CARD16,
CDC42EP2, PARP10, CCL7, BACH1, ZNRF2, IFITM1, TLR1, TMEM106A, FCAR, OLR1, RAP2C, COMMD5, NPC2, EIF2AK2, PSEN1, HLA-A, UNC93B1, SLC43A3, HLA-DRB3, FPR2, CREG1, ST3GAL6, CD300E, NOD2, RHOBTB3
